# autosomal recessive nonsyndromic deafness 59

Organism: Danio rerio
Source: Alliance of Genome Resources disease annotations
Evidence codes: IEA electronic annotation

An autosomal recessive nonsyndromic deafness that is characterized by prelingual onset with severe to profound, stable hearing loss and has material basis in mutation in the DFNB59 gene on chromosome 2q31.

Associated genes (1):
- pjvk (pejvakin): implicated via orthology, IEA based on PJVK (Hsa), Pjvk (Mmu)

Identifier: DOID:0110511
Synonyms: autosomal recessive deafness 59; AUTOSOMAL RECESSIVE NONSYNDROMIC HEARING LOSS 59; DFNB59; PJVK-RELATED DISORDER
Parent terms: is a autosomal recessive nonsyndromic deafness
